TET1 21451524 ChIP-Seq MESCs Mouse
Mus musculus, Enrichr library ChEA 2022

Study: PMID:21451524
Set type: target genes near binding peaks of a transcription factor in ChIP experiments
Resource: https://maayanlab.cloud/chea3/

Genes (1400):
Golga7b, Enpp7, Echdc3, Uggt1, Myl6, Cln8, Kif5a, Tmem106b, Cnksr3, Gp5, Akap7, Rimbp2, Trip12, Slc75a1, Ankrd35, Metrn, Ehbp1l1, Mtmr4, Cpt1b, Ubl3, Atp6v1b1, Mrpl43, F12, Bnipl, Rae1,
Sigmar1, Map3k11, Pax3, Tlx2, Col5a3, Rab27a, Wnt7b, Ghrh, Wasf2, Matk, Ly6g5c, Foxs1, Cacna1i, Tnnc2, Nrarp, Kdm6b, Prr13, Cdk5, Vps54, Cav2, Gldn, Anapc11, Adcy3, Rcc2, Ncapd2,
Rpl23a, Cotl1, Clasp1, Grhpr, Eefsec, Pafah2, Ino80b, Naa38, Cish, Wbp1, Mst1r, Sf3b4, Rnf166, Phox2a, Tyw1, Cybrd1, Aebp1, Iffo2, Dcun1d5, Gcc2, Efemp1, Sap30bp, Mctp2, Mapk11, Hoxa10,
Pmvk, Creld1, Ifrd2, Fank1, Cgn, Nmt1, Nnmt, Ggnbp2, Evi5l, Fkbp2, Fbxl15, Cacnb1, Hspa1b, Gata6, Npas4, Dlg4, Derl2, Vps35, Rpl18a, Phlda3, Ccdc136, Pigx, Cyp17a1, Rnf125, Kif3c,
Nrxn2, Osm, Slc6a4, Exosc3, Kpna6, Tbxa2r, Resp18, Dlx5, Scn8a, Tmem134, Sf1, Nprl2, Tanc1, Cfd, Vmo1, Grin2b, Nfkbiz, Bend6, Cpox, Klhdc10, Loxhd1, Mogs, Syt13, Dgcr2, Ndufs2,
Mtpap, Pcdhgb1, Hoxc11, Fut7, Neurod2, Plin4, Anxa9, Mrpl2, Serpina10, Cxcl16, Gstt4, Dclre1c, Plcd3, Pnpla1, Rnft2, Tlcd1, Kctd11, Spocd1, Syvn1, Vstm2a, Dclk3, Zbtb34, Ptpn1, Ccnd2, Svil,
Mgst2, Pnpt1, Pcmtd1, Arc, Slc43a2, Plin5, Inca1, Rnf215, Adamts4, Zcchc9, Becn1, Arhgef7, Ahnak, Ccm2, Ttl, Rab5c, Grb2, Ip6k3, Cltb, Atxn1l, Gas2l1, Jph2, Tnfrsf25, Acads, Plekhj1,
Cdc42ep5, Rab18, Aamp, Nefm, Ftcd, Hoxd13, Mrap, Stx7, Rab3d, Arl5c, Chmp4b, Igsf6, Lman1l, Zfp30, Txnip, Bccip, Trim17, Mkrn1, Tcf19, Trip6, Spry1, Clcf1, Abhd13, Dpcd, Mrps12,
Tgfbi, Pth1r, Glis2, Rasgrp2, Bad, Gphb5, Ddx51, Mpnd, Polr3k, Ythdf1, Chek1, Srm, Csad, Wdr54, Cldn22, Cdca3, Gucy1a2, Wac, Htr3b, Hoxb5, Gpr142, Triap1, Bcl10, Abhd15, Ccdc88a,
Ykt6, Phf13, Aknad1, Oxct1, Znhit3, Ankrd48, Armcx2, Timm10, Ttc19, Flnc, Nek8, Tjp3, Actl6b, Prelid1, Ccne2, Wnt5b, Ankrd42, Calb2, Dnase1l2, Atf4, Fbxo25, Rab2a, Zbtb24, Chchd7, Trappc5,
Sftpb, Jam3, Cdca5, Ifnar2, Rhod, Tmem102, Ppox, Azgp1, Rnf34, Hspa1l, Myo5c, Snx8, Agap3, Zc3h12d, Six6, Ncoa3, Trim62, Sin3b, Smarcc2, Abi3, Cdr2l, Rmnd1, Gal3st1, Cdk15, Ppp1ca,
Chchd10, Ccdc87, Exoc7, Lrrc14, Rpl32, P2rx3, Ndst3, Vps37d, Padi4, Gstt2, Ppp1r12c, Rpusd1, Bcl2l10, Zdhhc12, Nfatc3, Edc4, Dync1i1, Rcor2, Ptprz1, Atp6v1f, Robo4, Gfpt2, Mrps15, Pcdha7, Lrrc46,
Thoc5, Dapk3, Bend3, Flii, Rab3gap2, Mex3a, Rassf1, Chd3, Mpst, Muc4, Aifm2, Hs6st3, Rpgrip1l, Ptgds, Mapk15, Rtbdn, Stxbp2, Timm50, C1qb, Noto, Adipor1, Cox19, Tns4, Ankrd9, Acsf3,
Ppp1r14d, Klf6, Mlkl, Calhm1, Eno2, Aup1, Gabrp, Msi1, Baiap2l2, St6galnac1, Zswim1, Otx1, Tshz3, Bpnt1, Ino80c, Nras, Fndc8, Gck, Map4k2, Slc35b4, Slc39a11, Lamc3, Exosc4, Men1, Dpp3, Rhbdd3,
Pcdhb3, Acadvl, Itgad, Gnb5, Commd5, Nt5c, Rbm4b, Acbd7, Uqcr11, Eif4enif1, Calu, Mall, Pcdhb13, Rin1, Actr6, Zdhhc24, Hs3st2, Ube3b, Ndufa6, Hpdl, Wdr48, Aif1, Pla1a, Polr1e, Mos,
Rspo1, Tnfaip6, Zbtb44, Traip, Slc29a2, Gusb, Syngr1, Slc38a12, Mlf2, Zbtb2, Pdcd6ip, Zeb1, Gpx4, Neurl4, Kbtbd11, Cd300lf, Gmfg, Pdgfa, Tsr1, Mmachc, Hax1, Colec12, Ppp1r16b, Gys2, Mrpl54,
Stk10, Higd2a, Tlx3, Stoml2, Kcnab3, Ddn, Mafg, Gdnf, Mst1, Gdf6, Cripto, Map4k5, Mcoln1, Acy1, Ttc4, Tpd52l2, Pus10, Efemp2, Sertad1, Cox5b, Trim56, Ctsa, Tbc1d30, Sf3a1, Lims2,
Wrap53, Scarf1, Dlgap2, Arhgap17, Tia1, Cdk2ap2, Rasa2, Adrm1, Ubxn2b, Prkaca, Invs, Tnk1, Thoc1, Lypd5, Cyb5r3, B4galt7, Igsf8, Col13a1, Pou5f1, Ptges3, Me3, Itga3, Hip1r, Zswim3, Phldb3,
Cpne9, Fam131c, Serpine1, Pou6f1, Slc7a6os, Arih2, Gcm1, Tuba1b, Ssna1, Celsr1, Tulp1, Pbx2, Ift80, Lrfn4, Ass1, Txk, Nr4a3, Tec, Cgref1, Rag1, Agpat5, Fosl1, Pfas, Musk, Usp4, Eif4e1b,
Hoxc12, Mrps10, Nubp2, Rgs17, Fbxl18, Dctn4, Fam170b, Sdc3, Gpr61, Fam120b, Ccnf, Nxph4, Ap3d1, Arhgef10, Pdia3, Stap2, Lrp12, Mtor, Sbno2, Sec14l2, Cacna1h, Pdcd2l, Col4a2, Abca7, Hoxc9,
Ddx49, Scgb3a1, Poll, Ttll4, Cdan1, Ccdc62, Pnpla6, Nat10, Dazap1, Acox3, Bcl11b, Lfng, Fbxw11, Spmap2, Scp2, Brms1, Ddit3, Chpf, Fads6, Hes7, Tmem184b, Ubtd2, Cela2a, Erbb2, Fzr1,
Rbm12b1, Skap2, Sgca, Rtf1, Cinp, Gigyf1, Rbpms2, Mib1, Cnot10, Hoxd11, Pdlim7, Mrpl45, Atp1a2, Gon4l, Atp6v1c2, Nrbp2, Polr3h, Coro2b, Hexim1, Rhoh, Angptl4, Hoxd9, Mecr, Cnih2, C1ql4,
Macrod1, Brpf3, Pth, Arf1, Slc12a5, Cog8, Mtmr11, Polh, Fbxo5, Ankrd52, Dapl1, Sdsl, Umps, Ctsf, Nos3, Fpgs, Pgbd1, Phf14, Yif1a, Chrna7, Nme2, Dip2c, Mrpl22, Ube2q1, Sdhc,
Paqr6, Ddx23, Rhbg, Cpt1a, Kcnip2, Plxnb2, Igfals, Timm8b, Ralb, Tmod3, Leprotl1, Pcdhgb5, Zbtb8b, Hoxa11, Hoxb7, Tap1, Farp2, Flywch1, Shroom3, Atp1a4, Fbl, Nfe2l1, Mcph1, Slc25a38, Hcrtr1,
Dmbx1, Dnajc4, Polr1b, Rpa2, Kremen2, Nbn, Sla2, Phactr4, Tcta, Midn, Mnt, Tbata, Vamp5, Hspbp1, Gcnt2, Scx, Fbxo17, Gpx6, Dusp18, Cbx8, Ddx46, Phf12, Xpo1, Dtx3, Prr11, Ehd1,
Tes, Lrsam1, Dph2, Abhd14a, Tatdn2, Entpd2, Eya3, Foxn4, Hadha, B4galnt3, Inpp5j, Coro6, Ubxn4, Ptpre, Nfkb2, Taf7, Zc3h12c, Pag1, Tfam, Snapc2, Cbr3, Btbd9, Prss50, Chrm4, Nkx1-2,
Scube3, Wnt10b, Asb13, Caskin2, Nutf2, Kat2a, Dnmt3a, Shc1, Agpat1, Apof, Mast3, Ascc2, Stox1, Pip4k2c, Sord, Clvs1, Pex3, Nop16, Trpc6, Mpdu1, Pdxdc1, Glod4, Madd, Impa1, Ube2z,
Rnf123, Rhebl1, Mypn, Atox1, Git1, Nudt3, Hsbp1l1, Rhpn1, C1d, Sart3, Nek6, Glrx5, Slc22a3, Slc4a1, Gnb2, Atp11a, Cdnf, Oscp1, Ubl7, Spred2, Phf19, Setd6, Trim8, Chka, Maml1,
Tmem17, Tmprss9, Pcdhgb4, Zmat5, Kctd20, Elavl3, Cdc42bpg, Suox, Rapgef4, Ift122, Acsf2, Cdk4, Zdhhc5, Jrk, Tbx2, Rab11fip4, Frat1, Zmym6, Inpp4b, Twf1, Nherf4, Ggt5, Dnpep, Rufy1, Sds,
Ncoa5, Kctd9, Adamtsl2, Casp6, Stat6, Twf2, Wnt9a, Slc27a4, Best1, Pgam5, Slc25a39, Cttnbp2nl, Pard6a, Zfr2, Adcy1, Higd1b, Miox, Nup98, Atf7ip2, Psme4, Cd3e, Myl1, Stx6, Taok3, Ppil1,
Casd1, Wdr83, Arcn1, Got1, Ip6k2, Zfyve21, Pgam1, Mpzl1, Smc4, Coxfa4l2, Ctnnbip1, Gas2l2, Ltbp3, Fibcd1, Aifm3, Spats2, Mtch2, Lrfn1, Cpne2, Ctxn1, Zmynd11, Rpl37a, Pnpla3, Xbp1, Fam171a1,
Sharpin, Fbxo48, Dpep2, Ttbk1, Cnr2, Sstr3, Socs7, Ctdsp1, Htr6, Angpt4, Fmnl1, Hspa8, Hoxc4, Sertad2, Cox6a1, Greb1l, Arf5, Nob1, Nlrp5, Upk2, Gnb1l, Map1lc3b, Col17a1, St8sia2, Ptprn,
Hoxd3, Cnrip1, Cfl1, Clip2, Mphosph9, Tbx4, Chd7, Lrrc23, Dnajc22, Ugdh, Lsm6, Rbmxl2, Asb3, Smo, Hsf2bp, Lmna, Exog, Ap4e1, Mgp, Hexa, Tmem132e, Rps26, Trim69, Plaa, Pfn3,
Per1, Unc13d, Fitm2, Tac1, Klhdc8a, Wnt16, Amn, Cpsf6, Nsg2, Rab31, Ogdh, Cand2, Foxc2, Mmp16, Mrpl21, Hoxa1, Pip5k1a, Stat1, Nmnat2, Mc1r, Zhx2, Nmt2, Sh3tc1, Kcnk4, Uck1,
Vsig10, Eif1ad, Dgkz, Iffo1, Dhx33, Kcne1, Otub1, Eaf2, Alg3, Myo16, Azin1, Npdc1, Pak2, Zbtb49, Rpl13, Ccdc28b, Ager, Hsd11b2, Nudt8, Plbd2, Jund, Srcin1, Hoxa4, Rasl10b, Ppy,
Pgp, Gar1, Ube2l6, Zc3h6, Alox12, Lbx1, Nipsnap1, Csf3, Bop1, Mapk4, Ace, Parp3, Supt5, Spag1, Cd14, Mpg, Tnni3, Map2k7, Lyzl6, Fam110b, Tmem114, Sirt1, Atp2a2, Lhx5, Cdc6,
Arsa, Tk1, Dlx6, Snrnp48, Mdfic, Tuba1a, Oprl1, Lrrc10, Cks1b, Dbnl, Eomes, Proc, Mrpl12, Bmf, Cbx7, Gpt, Bcl2l1, Lime1, Ctbp1, Ecel1, Tbc1d10a, Fbf1, Rbp7, Usp21, Pcna,
Crybb3, Atxn7l3, Hes5, Mcfd2, Pigl, Myl7, Slc29a1, Vtn, Rtel1, Spns1, Eef1a2, Ccdc159, Sbk1, Tgs1, Pole3, Polr3e, Pars2, Fibp, Nckap5l, Psmc4, Cux2, Kbtbd3, Fbxw10, Amz2, Vipr1,
Ap1b1, Gde1, Hoxa6, Mtrf1l, Dmtf1, Prtn3, Rhbdl1, Polr2h, Ybx2, Cav1, Spint4, Fgr, Sdcbp2, Chkb, Prrt4, Met, Rab5b, Nlrx1, Tiam1, Cnpy3, Gsdma, Rnpepl1, Tln1, Thop1, Ryk,
Pcdhga6, Pip5k1b, Gem, Zfp36l2, Agpat2, Ly6k, Hoxb13, Pcyt2, Smug1, Alkbh8, Tob2, Eno3, Zscan29, Tmem59l, Btbd2, Bcl6b, Ubxn1, Crocc, Phpt1, Rab4a, Pkd1, Cbx6, Tekt5, Pygo2, Rnaseh2c,
Stk40, Mmp28, Creb3l2, Iscu, Mxd3, Plcb3, Myo1a, Alkbh2, Lmnb2, Sox1, Taf5, Slc25a45, Psap, Afmid, Hpca, Pm20d1, Chac1, Plk3, Hcn2, Tspan15, Rab1b, Kif3a, Efnb3, Upf3a, Nos1,
Lrg1, Vamp4, Fcrl1, Ddx41, Cox4i1, Des, Chd4, Csrnp2, Ggt7, Ssh1, Akap8, Trerf1, Loxl4, Foxp2, Cdk2, Hoxb4, Mapk1, Ugt1a1, Calb1, Med21, Padi6, Foxr1, Coro1b, Rpl41, Pole,
Wipf2, Atg4d, Pkdcc, Znhit2, Lyn, Acsm4, Pan2, Zbtb25, Pitpnm1, B3gat3, Snrnp25, Gal3st3, Atg2a, Rtn4, Slc5a10, Gmppb, Golm1, Aldoc, Asxl2, Hoxa9, Calcoco2, Pik3ap1, Ctsk, Eif5a, Acvr1b,
Dpp8, Rad18, Ccr8, Dpysl5, Kdelr3, Adar, Dhps, Cacna2d3, Vwc2, Pik3ip1, Cnot8, Mrpl11, Kbtbd2, Vmac, En2, Eif3f, Fasn, Nherf1, Wdr18, Fam20c, Crtac1, Gpr3, Phc2, Cabp7, Lzts2,
Unc45b, Etv4, Hoxd12, Ydjc, Pitrm1, Rasl10a, Tbc1d13, Creb3l3, Mthfsd, Ctcfl, Arfgap1, Txn2, Prpf4, Rnf181, Fbxo42, Fzd8, Lsm12, Mlxip, Miip, Lif, Lefty2, Mest, Ccdc158, Atp13a2, Cacna2d2,
Ppia, Cyp26c1, Paxip1, Ccdc142, Dtnb, Cst11, Endog, Krcc1, Prkcz, Sec14l4, Kiss1, Telo2, Hyal3, Pigo, Sgsh, Tmpo, Fxn, Spata2l, Elovl3, Card10, Slc34a3, Hoxb6, Ankrd6, Xkr8, Tmem106a,
Tnfrsf14, Dnajc27, Prdm11, Tekt1, C2cd2, Ltbp4, Lrrc25, Irf5, Commd3, Cul2, Ergic1, Ppp1r9a, Slc16a13, Ccdc86, Peli3, Terf2ip, Fam110a, Purb, Dhrs11, Lsm14b, Mctp1, Nle1, Ube2v2, Tbc1d20, Slc9d1,
Adam9, Ccr7, Rps19bp1, Fam107b, Ulk3, Hp1bp3, Rrn3, Sack1a, Cct4, Cdhr2, Gng11, Polr2f, Rrp1b, Slc38a10, Ankrd13b, Tmem203, Smpd2, Ap3m2, Rpl12, Pls1, Pold2, Gdi2, Stat5a, Adcy5, Acap1,
Senp3, Mlx, Pcsk4, Wtip, Hcn4, Dram1, Irak2, Arl3, Snd1, Kdm1a, Bcl11a, Nkain4, Clstn3, Shkbp1, Klhdc7a, Hoxa3, Uap1l1, Adap1, Hspa12b, Actr1a, Naa30, Cdc42ep1, Lrrc24, Cpm, Dhdds,
Cul9, Unc93b1, Rgs19, Slc25a34, Mprip, Hdhd3, Chrng, Csnk2a2, Pum1, Rims3, Trim50, Pcdhga7, Dcaf12, Plekhh3, Kcnk3, Masp2, Plcg2, Slc44a4, Nckipsd, Smyd1, Atrn, Smtnl1, Tmem64, Zbed6, Ubr2,
Pcdhgc5, Rnf180, Mapk8ip2, Fam161a, Eral1, Smarcd1, Pomp, Spen, Tmem123, Vps28, Dnajb8, Kcnn3, Amigo2, Map3k10, Ppp3r1, Tm9sf3, Rad51ap2, Fkbp11, Vasn, Maneal, Rybp, Alkbh5, Ptpdc1, Peg10, Pcdhgc3,
Syncrip, Adam28, Atp9a, Rps10, Fem1a, Cerk, Myo1c, Hdhd2, Islr2, Yif1b, Pcsk9, Tnrc18, Myo9b, Bmi1, Fam151a, Psmc3ip, Dus3l, Klhl12, Igfl3, Fbxo39, Ephb2, Wnt9b, Lsg1, Ppp1r13b, Clspn,
Fbxo27, Tspan33, Tnfrsf13c, Cmklr1, Cul7, Rela, Col18a1, Ifnar1, Cd300lg, Il17re, Sh3pxd2b, Abcc2, Mios, Nxph1, Tcf7, Bambi, Pold4, Slc22a17, Polr1c, Mdk, Slc29a3, Mafa, Cndp2, Brsk1, Gba2,
Asb15, Gltp, Slc39a4, Slc44a3, Cabp1, Rbm24, Rbm22, Jagn1, Hoxc6, Rtkn, Adam33, Rreb1, Gpbp1l1, Pgk2, Runx1t1, Haus7, Svop, Rasa4, Catsper4, Rint1, Zbtb12, Cenpm, Ip6k1, Ramp3, Cdc16,
Slc2a8, Gmeb1, Osbp2, Hspb9, Pepf, Dusp1, Tnp2, Lynx1, Sp6, Egfr, Dusp15, Fgf11, Cort, Tor3a, Lin28a, Tcf7l1, Nbas, Itpr3, Col1a2, Sdc4, Gpat2, Pes1, Atp6v0a1, Larp4b, Snrpa,
Plec, Cnksr1, Lcmt2, Rundc1, Hmgn2, Tnfsf13b, Acaa2, Hoxb9, Rpap1, Stac3, Cd248, Cdh16, Rpl8, Tcof1, Upp1, Axin1, Gbx2, Tspan9, Sohlh1, Ing1, Arhgef18, Brap
